Organism: Mus musculus
Source: Gene Ontology annotations
Aspect: biological process
Evidence codes: IDA direct assay; IMP mutant phenotype

Genes annotated directly (1):
- Wnt9b (WNT family member 9B): acts upstream of or within, IDA PMID:16054034; IMP PMID:16054034

Further genes annotated to more specific terms (8):
- Cited1 (Cbp/p300-interacting transactivator with Glu/Asp-rich carboxy-terminal domain 1)
- Ctnnb1 (catenin beta 1)
- Gdnf (glial cell line derived neurotrophic factor)
- Lif (leukemia inhibitory factor)
- Pax2 (paired box 2)
- Pax8 (paired box 8)
- Sall1 (spalt like transcription factor 1)
- Stat1 (signal transducer and activator of transcription 1)

GO term: regulation of mesenchymal to epithelial transition involved in metanephros morphogenesis
Any process that modulates the rate, frequency or extent of the transition where a mesenchymal cell establishes apical/basolateral polarity,forms intercellular adhesive junctions, synthesizes basement membrane components and becomes an epithelial cell that will contribute to the shaping of the metanephros.
Identifier: GO:0003339
Parent terms: is a regulation of epithelial cell differentiation involved in kidney development
Regulates: regulates mesenchymal to epithelial transition involved in metanephros morphogenesis
Child terms with annotated genes: negative regulation of mesenchymal to epithelial transition involved in metanephros morphogenesis (4); positive regulation of mesenchymal to epithelial transition involved in metanephros morphogenesis (4)
